# Amitriptyline hydrochloride

Organism: Homo sapiens
Source: DSigDB
Evidence: text mining of abstracts

Genes named with it (23):
- CDT1 (chromatin licensing and DNA replication factor 1): PMID 23931269, 23931269, 22292789, 22913740, 24779372, 21919844
- HTR4 (5-hydroxytryptamine receptor 4): PMID 24395141, 23254779, 24016840, 24016840, 24704374, 24704374
- P2RY2 (purinergic receptor P2Y2): PMID 20331601, 20331601, 23943730, 23671895, 22544464
- GYPE (glycophorin E (MNS blood group)): PMID 20133892, 20111869, 20145913, 20145913, 23611809, 23611809
- MAPK3 (mitogen-activated protein kinase 3): PMID 21803057, 21803057, 19828880, 19828880, 23906970
- GPX1 (glutathione peroxidase 1): PMID 24147371, 20648641, 22378777, 21439021, 23734996
- FGF13 (fibroblast growth factor 13): PMID 21586822, 24260208, 23227251, 23227251, 21515689
- CASP3 (caspase 3): PMID 23708819, 19929243, 20333722, 20603831, 22331403, 20417273
- TNF (tumor necrosis factor): PMID 21255614, 21645506, 24151804, 20060598, 23079499
- IL6 (interleukin 6): PMID 22996258, 20231081, 20231081, 21659660, 23079499, 25019623
- BDNF-AS (BDNF antisense RNA): PMID 21738757, 23237316, 23237316, 25052847, 19915478, 23337936
- SLC22A2 (solute carrier family 22 member 2): PMID 23770354, 23770354, 21518836, 21518836, 22913740, 24657329
- CYGB (cytoglobin): PMID 23018445, 20531370, 22117526, 22508581, 23751173
- INS (insulin): PMID 22766039, 20631018, 24628420, 24218045, 20543095, 23079499
- ATP8A2 (ATPase phospholipid transporting 8A2): PMID 22118833, 20370561, 20331601, 21484053, 20729205, 24233488
- CYP2C8 (cytochrome P450 family 2 subfamily C member 8): PMID 20531370, 20531370, 22117526, 22117526, 21614669, 21753077
- ROS1 (ROS proto-oncogene 1, receptor tyrosine kinase): PMID 21051935, 21642768, 22710144, 24513871, 22331403
- SMPD1 (sphingomyelin phosphodiesterase 1): PMID 21443760, 23770692, 24164338, 23572075, 20333722, 20333722
- DDR2 (discoidin domain receptor tyrosine kinase 2): PMID 24790277, 22152736, 22343090, 22592502, 24210974, 22246008
- NGF (nerve growth factor): PMID 23872911, 22311129, 21820738, 23624775, 22331403, 21203440
- MAOB (monoamine oxidase B): PMID 24657329, 21919844, 21200377, 21200377, 22507762
- SLC7A1 (solute carrier family 7 member 1): PMID 24388556, 24445455, 21979082, 23271626, 21425479, 22463380
- MPO (myeloperoxidase): PMID 21645506, 22687551, 24901481, 20804147, 24383450
